Phenotype: astrocyte
Species: Danio rerio
Database: ZFIN single-gene phenotypes, by affected structure or process
Description: A class of large neuroglial (macroglial) cells in the central nervous system - the largest and most numerous neuroglial cells in the brain and spinal cord. Astrocytes (from 'star' cells) are irregularly shaped with many long processes, including those with 'end feet' which form the glial (limiting) membrane and directly and indirectly contribute to the blood-brain barrier. They regulate the extracellular ionic and chemical environment, and 'reactive astrocytes' (along with microglia) respond to injury.
Identifier: ZFA:0009075
Synonyms: astrocytes
Parent terms: is a macroglial cell
Child terms with annotated genes: Muller cell (81); Bergmann glial cell (1)
Aspect: zebrafish anatomy

Genes whose perturbation gives this phenotype (3):
- kmt2a (lysine methyltransferase 2A): (decreased amount) mi2001Tg + MO5-kmt2a ZDB-PUB-141007-3
- slc1a2b (solute carrier family 1 member 2b): (regulation of glutamate uptake involved in transmission of nerve impulse decreased process quality) slc1a2b<zh7/zh7>; nkUAShspzGCaMP6s13aTg; nw7Tg ZDB-PUB-211101-7
- vps16 (VPS16 core subunit of CORVET and HOPS complexes): (lysosome increased amount) re10Tg + CRISPR1-vps16 ZDB-PUB-210504-13

Further genes annotated to more specific terms (81):
- cadm1a (cell adhesion molecule 1a)
- cadm1b (cell adhesion molecule 1b)
- cux2b (cut like homeobox 2b)
- fat1b (FAT atypical cadherin 1b)
- dre-mir-216a (microRNA 216a-1)
- mmp14a (matrix metallopeptidase 14a (membrane-inserted))
- prmt6 (protein arginine methyltransferase 6)
- lamb4 (laminin subunit beta 4)
- cdhr1a (cadherin related family member 1a)
- cep290 (centrosomal protein 290)
- itga5 (integrin subunit alpha 5)
- lamb2 (laminin subunit beta 2)
- snx19a (sorting nexin 19a)
- cacnb2a (calcium voltage-gated channel auxiliary subunit beta 2a)
- notch1b (notch receptor 1b)
- id2a (inhibitor of DNA binding 2a)
- nav1b (neuron navigator 1b)
- rbpja (recombination signal binding protein for immunoglobulin kappa J region a)
- dla (deltaA)
- irx1a (iroquois homeobox 1a)
- pals2b (protein associated with LIN7 2, MAGUK p55 family member b)
- sptbn5 (spectrin, beta, non-erythrocytic 5)
- pdx1 (pancreatic and duodenal homeobox 1)
- gjb1b (gap junction protein beta 1b)
- notch3 (notch receptor 3)
- mmp2 (matrix metallopeptidase 2)
- myo6b (myosin VIb)
- vsx2 (visual system homeobox 2)
- f8 (coagulation factor VIII, procoagulant component)
- itga6b (integrin subunit alpha 6b)
- sacs (sacsin molecular chaperone)
- wt1b (WT1 transcription factor b)
- syne2a (spectrin repeat containing, nuclear envelope 2a)
- nphs1 (NPHS1 adhesion molecule, nephrin)
- banp (BTG3 associated nuclear protein)
- map1ab (microtubule-associated protein 1Ab)
- sypb (synaptophysin b)
- cadm2b (cell adhesion molecule 2b)
- icn2 (ictacalcin 2)
- stat3 (signal transducer and activator of transcription 3 (acute-phase response factor))
- pax2a (paired box 2a)
- ranbp9 (RAN binding protein 9)
- apobec2a (apolipoprotein B mRNA editing enzyme catalytic subunit 2a)
- snx5 (sorting nexin 5)
- mmp28 (matrix metallopeptidase 28)
- egr1 (early growth response 1)
- tgif1 (TGFB-induced factor homeobox 1)
- dctn2 (dynactin subunit 2)
- reln (reelin)
- vps11 (VPS11 core subunit of CORVET and HOPS complexes)
- jag2b (jagged canonical Notch ligand 2b)
- seraf (Schwann cell-specific EGF-like repeat autocrine factor)
- aipl2
- timp2b (TIMP metallopeptidase inhibitor 2b)
- dcaf8 (DDB1 and CUL4 associated factor 8)
- xirp1 (xin actin binding repeat containing 1)
- hes4 (hes family bHLH transcription factor 4)
- gnl2 (G protein nucleolar 2)
- nfat5b (nuclear factor of activated T cells 5b)
- itgb1a (integrin subunit beta 1a)
- pde6c (phosphodiesterase 6C, cGMP-specific, cone, alpha prime)
- dld (deltaD)
- dctn1a (dynactin subunit 1a)
- cadm4 (cell adhesion molecule 4)
- sox10 (SRY-box transcription factor 10)
- gdf6a (growth differentiation factor 6a)
- hepacama (hepatic and glial cell adhesion molecule a)
- park7 (parkinson protein 7)
- rlbp1b (retinaldehyde binding protein 1b)
- kirrel1a (kirre like nephrin family adhesion molecule 1a)
- ptf1a (pancreas associated transcription factor 1a)
- ascl1a (achaete-scute family bHLH transcription factor 1a)
- ptch1 (patched 1)
- rlbp1a (retinaldehyde binding protein 1a)
- slitrk2 (SLIT and NTRK-like family, member 2)
- epb41l5 (erythrocyte membrane protein band 4.1 like 5)
- nphp1 (nephronophthisis 1)
- kcnj13 (potassium inwardly rectifying channel subfamily J member 13)
- apcdd1l (APC down-regulated 1 like)
- sec13 (SEC13 homolog, nuclear pore and COPII coat complex component)
- apobec2b (apolipoprotein B mRNA editing enzyme catalytic subunit 2b)
